# theca cell

Organism: Danio rerio
Source: Alliance of Genome Resources curated wild-type expression
Aspect: zebrafish anatomy

A flattened stroma cell forming a sheath or theca outside the basal lamina lining the mature ovarian follicle. Thecal interstitial or stromal cells are steroidogenic, and produce primarily androgens which serve as precursors of estrogens in the granulosa cells.

Genes expressed here (6):
- bmp15 (bone morphogenetic protein 15): (Adult, RNA in situ) PMID:28856758
- cyp19a1a (cytochrome P450 family 19 subfamily A member 1a): (Adult, RNA in situ) PMID:31399485
- gata4 (GATA binding protein 4): (Adult, RNA in situ) PMID:31399485
- pgr (progesterone receptor): (Adult, immunohistochemistry) PMID:19741205
- rspo1 (R-spondin 1): (Adult, RNA in situ) PMID:20349143
- slc39a9 (solute carrier family 39 member 9): (Adult, RT-PCR) PMID:32973303

Identifier: ZFA:0009229
Synonyms: theca cells
Parent terms: is a stromal cell; is a androgen secreting cell
